Phenotype: Gingivitis
Species: Homo sapiens
Database: Human Phenotype Ontology gene annotations
Description: Inflammation of the gingiva
Identifier: HP:0000230
Synonyms: Gingival inflammation; Inflamed gums; Red and swollen gums
Parent terms: is a Abnormal gingiva morphology; is a Unusual oral cavity infection
Child terms with annotated genes: Recurrent gingivitis (2)

Genes with this phenotype in their diseases (36):
- ALMS1 (ALMS1 centrosome and basal body associated protein): Alström syndrome (ORPHA:64, occasional); Alstrom syndrome (OMIM:203800)
- B4GALT7 (beta-1,4-galactosyltransferase 7): B4GALT7-related spondylodysplastic Ehlers-Danlos syndrome (ORPHA:75496, very frequent)
- CAT (catalase): Acatalasemia (ORPHA:926, occasional)
- CD40LG (CD40 ligand): hyper-IgM syndrome type 1 (OMIM:308230)
- CLPB (ClpB family mitochondrial disaggregase): Autosomal dominant severe congenital neutropenia (ORPHA:486, frequent)
- CLTRN (collectrin, amino acid transport regulator): Hartnup disease (ORPHA:2116, occasional)
- COL3A1 (collagen type III alpha 1 chain): Vascular Ehlers-Danlos syndrome (ORPHA:286, occasional)
- COPZ1 (coat protein complex I subunit zeta 1): severe congenital neutropenia 12 (OMIM:621439, 2/3)
- CTSC (cathepsin C): Papillon-Lefèvre syndrome (ORPHA:678, very frequent)
- CYBA (cytochrome b-245 alpha chain): Chronic granulomatous disease (ORPHA:379, occasional)
- CYBB (cytochrome b-245 beta chain): Chronic granulomatous disease (ORPHA:379, occasional)
- CYBC1 (cytochrome b-245 chaperone 1): Chronic granulomatous disease (ORPHA:379, occasional)
- ELANE (elastase, neutrophil expressed): Autosomal dominant severe congenital neutropenia (ORPHA:486, frequent); Cyclic neutropenia (ORPHA:2686, frequent)
- ELOVL4 (ELOVL fatty acid elongase 4): ichthyosis, spastic quadriplegia, and impaired intellectual development (OMIM:614457, 1/2)
- FERMT1 (FERM domain containing kindlin 1): Kindler epidermolysis bullosa (ORPHA:2908, frequent); Kindler syndrome (OMIM:173650, 8/11)
- GFI1 (growth factor independent 1 transcriptional repressor): Autosomal dominant severe congenital neutropenia (ORPHA:486, frequent)
- GJB2 (gap junction protein beta 2): KID syndrome (ORPHA:477, very rare)
- GJB6 (gap junction protein beta 6): KID syndrome (ORPHA:477, very rare)
- IRF9 (interferon regulatory factor 9): immunodeficiency 65, susceptibility to viral infections (OMIM:618648)
- ITGB2 (integrin subunit beta 2): leukocyte adhesion deficiency 1 (OMIM:116920, 1/1)
- KRT6A (keratin 6A): pachyonychia congenita 3 (OMIM:615726)
- LYST (lysosomal trafficking regulator): Chediak-Higashi syndrome (OMIM:214500)
- MBTPS1 (membrane bound transcription factor peptidase, site 1): cataract, alopecia, oral mucosal disorder, and psoriasis-like syndrome (OMIM:621252, 2/2)
- NCF1 (neutrophil cytosolic factor 1): Chronic granulomatous disease (ORPHA:379, occasional)
- NCF2 (neutrophil cytosolic factor 2): Chronic granulomatous disease (ORPHA:379, occasional)
- NCF4 (neutrophil cytosolic factor 4): Chronic granulomatous disease (ORPHA:379, occasional)
- OCRL (OCRL inositol polyphosphate-5-phosphatase): Oculocerebrorenal syndrome of Lowe (ORPHA:534, occasional)
- PLEKHM1 (pleckstrin homology and RUN domain containing M1): osteopetrosis, autosomal dominant 3 (OMIM:618107, 1/1)
- PLG (plasminogen): Hypoplasminogenemia (ORPHA:722, frequent); hypoplasminogenemia (OMIM:217090)
- SAMD9 (sterile alpha motif domain containing 9): normophosphatemic familial tumoral calcinosis (OMIM:610455)
- SEC61A1 (SEC61 translocon subunit alpha 1): severe congenital neutropenia 11 (OMIM:620674, 1/1)
- SLC37A4 (solute carrier family 37 member 4): Glycogen storage disease due to glucose-6-phosphatase deficiency type Ib (ORPHA:79259, occasional)
- SLC6A19 (solute carrier family 6 member 19): Hartnup disease (ORPHA:2116, occasional)
- SRP19 (signal recognition particle 19): Autosomal dominant severe congenital neutropenia (ORPHA:486, frequent)
- STAT3 (signal transducer and activator of transcription 3): Autosomal dominant hyper-IgE syndrome due to STAT3 deficiency (ORPHA:2314, frequent)
- TCIRG1 (T cell immune regulator 1, ATPase H+ transporting V0 subunit a3): Autosomal dominant severe congenital neutropenia (ORPHA:486, frequent)

Further genes annotated to more specific terms (1):
CXCR2
